Compound: Cinacalcet
Species: Homo sapiens
Database: DSigDB
Evidence: text mining of abstracts

Genes named with it (10):
- CASR (calcium sensing receptor): PMID 23232027, 21470201, 22940747, 24403195, 21627634, 23007384
- TRAPPC9 (trafficking protein particle complex subunit 9): PMID 21418665, 21671845, 21182313, 21762640, 21443229, 21353659
- SCG2 (secretogranin II): PMID 22577108, 22577108, 20585352, 24285106, 24868516
- FGF23 (fibroblast growth factor 23): PMID 23705925, 21730210, 21730210, 22326730, 22140124, 22140124
- TCP1 (t-complex 1): PMID 20431285, 23463658, 21422163, 22379470, 20572835, 20228675
- VDR (vitamin D receptor): PMID 24403195, 21625082, 22822017, 23520248, 20169119, 23674604
- PTH (parathyroid hormone): PMID 21595854, 22790452, 24402624, 23023638, 23452174, 23232027
- ALB (albumin): PMID 22503212, 21178378, 21182313, 20237058, 20237058, 23364628
- MRS2 (magnesium transporter MRS2): PMID 23452174, 21962855, 21818548, 24241361, 23382299, 21461394
- CEACAM1 (CEA cell adhesion molecule 1): PMID 19955824, 21192318, 21118366, 21168632, 21874285
